Organism: Homo sapiens
Source: Harmonizome
Phenotype-causing gene mutations of human phenotypes from disease knowledgebases

## transient hyperphenylalaninemia
A condition of not having consistently high levels of phenylalanine in the blood but of experiencing temporary hyperphenylalaninemia following ingestion of large quantities of phenylalanine (for instance, following an oral loading test with phenylalanine). (Human Phenotype Ontology, HP_0008297)
Genes: GCH1, PCBD1, SPR

## nonketotic hyperglycinemia
An amino acid metabolic disorder that involves abnormally high levels of the amino acid glycine in bodily fluids and tissues. (Human Disease Ontology, DOID_9268)
Genes: GLYCTK

## total cataract
A Congenital cataract characterized by an opacity of all the fibers of a lens. (Human Phenotype Ontology, HP_0010700)
Genes: EPHA2

## linear hyperpigmentation
Genes: PORCN

## limbic malformations
Genes: FGFR2

## osteopoikilosis
An osteosclerosis that results_in numerous bone islands located_in skeleton. (Human Disease Ontology, DOID_11991)
Genes: LEMD3

## retinoblastoma
A retinal cell cancer and malignant neoplasm of retina and neuroblastoma and neuroendocrine tumors that derives_from the tissues of the retina. (Human Disease Ontology, DOID_768)
Genes: CHEK2, RB1, TP53

## incisional hernia
An abdominal hernia that occurs at a site of weakness in the abdominal wall resulting from an incompletely-healed surgical wound. (Human Phenotype Ontology, HP_0004872)
Genes: FBN1

## hyperopic astigmatism
A form of astigmatism in which one meridian is hyperopic while the one at a right angle to it has no refractive error. (Human Phenotype Ontology, HP_0000484)
Genes: GNPTAB, GPR143

## miosis
Abnormal (non-physiological) constriction of the pupil. (Human Phenotype Ontology, HP_0000616)
Genes: DDC, NME1, ORAI1, PHYH, SIX6, STIM1

## subungual hyperkeratosis
A thickening of the stratum corneum in the region beneath the nails. (Human Phenotype Ontology, HP_0008392)
Genes: CARD14, KRT17, MBTPS2, TRPV3

## preductal coarctation of the aorta
Narrowing or constriction of the aorta localized proximal to the ductus arteriosus, i.e., to the preductal region of aortic arch. (Human Phenotype Ontology, HP_0005151)
Genes: GLI3

## bruxism
A sleep disorder that involves involuntarily grinding or clenching of the teeth while sleeping. (Human Disease Ontology, DOID_2846)
Genes: FOXG1, MECP2, PGAP3, SHANK3

## macrodontia
Increased size of the teeth, which can be defined as a mesiodistal tooth diameter (width) more than 2 SD above mean for age. Alternatively, an apparently increased maximum width of the tooth. (Human Phenotype Ontology, HP_0001572)
Genes: ANKRD11, COL11A1, MBD5, MGAT2, VPS13B, ZDHHC15

## mastoiditis
A middle ear disease characterized by an inflammation of the mucosal lining of the mastoid antrum and the mastoid air cell system inside the mastoid process. (Human Disease Ontology, DOID_0060322)
Genes: NBN, RAG1, RAG2

## cartilage destruction
Genes: COL2A1, HGD

## thin nail
Nail that appears thin when viewed on end. (Human Phenotype Ontology, HP_0001816)
Genes: ALOX12B, EZH2, HRAS, IFT122, TRPS1, WNT10A

## obliteration of the pulp chamber
Obliteration of the pulp chambers owing to mineralization of the dental pulp. (Human Phenotype Ontology, HP_0006350)
Genes: SMOC2

## pelvic exostoses
A benign growth the projects outward from the bone surface of the pelvis. Exostoses are cappped by cartilage, and arise from a bone that develops from cartilage. (Human Phenotype Ontology, HP_0003276)
Genes: ATP7A, EXT1, EXT2

## ring fibers
Ring fibers are formed by a bundle of peripheral myofibrils which are circumferentially oriented such that they encircle the internal portion of the sarcoplasm which is normal in structure and orientation. (Human Phenotype Ontology, HP_0100305)
Genes: MYF6

## intervertebral disk calcification
The presence of abnormal calcium deposition of the intervertebral disk. (Human Phenotype Ontology, HP_0005645)
Genes: HGD

## toenail dysplasia
An abnormality of the development of the toenails. (Human Phenotype Ontology, HP_0100797)
Genes: EOGT, SHANK3, VEGFC

## galactorrhea
Spontaneous flow of milk from the breast, unassociated with childbirth or nursing. (Human Phenotype Ontology, HP_0100829)
Genes: AIP, GNAS, PRLR, SSTR5

## pericardial constriction
Genes: TRIM37

## metaphyseal chondrodysplasia
An abnormality of skeletal development characterized by a disturbance of the metaphysis and its histological structure with relatively normal epiphyses and vertebrae. (Human Phenotype Ontology, HP_0005871)
Genes: COL10A1, PTH1R, SBDS

## severe b lymphocytopenia
A severe form of B lymphocytopenia in which the count of B cells is very low or absent. (Human Phenotype Ontology, HP_0005365)
Genes: ADA, DCLRE1C, RAG1, RAG2

## undulate clavicles
An abnormally wavy surface or edge of the clavicles. (Human Phenotype Ontology, HP_0010560)
Genes: FLNA

## renal amyloidosis
A form of amyloidosis that affects the kidney. (Human Phenotype Ontology, HP_0001917)
Genes: APOA1, MEFV, NLRP3

## meningeal calcification
Calcium deposition affecting the Meninges. (Human Phenotype Ontology, HP_0100250)
Genes: COL11A1

## morbus scheuermann
Genes: PHF6


Collection: HPO Gene-Disease Associations
